# vascular associated smooth muscle contraction

Organism: Homo sapiens
Source: Harmonizome dataset GO Biological Process Annotations 2025
Set type: biological process
Association: gene-biological process associations from curated gene annotations
Measurement: association by literature curation

Genes (7):
EDN1 EDN2 EDN3 EDNRA EDNRB PIK3C2A SLC8A1

Link: http://amigo.geneontology.org/amigo/term/GO:0014829
